Organism: Mus musculus
Source: Gene Ontology annotations
Aspect: biological process
Further genes annotated only to more specific terms: 489
Evidence codes: IEA electronic annotation; ISO sequence orthology

Genes annotated directly (1):
- Plek (pleckstrin): involved in, IEA; ISO

Genes annotated directly: involved in, IEA (4):
Abl1, Abl2, Rab17, Sh3bp1

GO term: plasma membrane bounded cell projection assembly
Formation of a prolongation or process extending and that is bounded by plasma membrane, e.g. a cilium, lamellipodium, or axon.
Identifier: GO:0120031
Parent terms: is a cell projection assembly; is a plasma membrane bounded cell projection organization
Child terms with annotated genes: substrate-dependent cell migration, cell extension (8); lamellipodium assembly (39); microvillus assembly (7); microspike assembly (4); pseudopodium assembly (3); bleb assembly (11); filopodium assembly (27); cilium assembly (388); podosome assembly (9); dendritic cell dendrite assembly (2); ruffle assembly (14)
